Organism: Homo sapiens
Source: miEAA, miRPathDB Reactome mature

microRNAs (27):
hsa-miR-100-5p hsa-miR-101-3p hsa-miR-1179 hsa-miR-140-5p hsa-miR-200b-3p hsa-miR-200c-3p hsa-miR-203b-5p hsa-miR-221-3p hsa-miR-222-3p hsa-miR-296-3p hsa-miR-30a-3p hsa-miR-30e-3p hsa-miR-3120-3p hsa-miR-429 hsa-miR-4445-3p hsa-miR-4460 hsa-miR-4495 hsa-miR-490-5p hsa-miR-569 hsa-miR-6508-5p hsa-miR-651-3p hsa-miR-6718-5p hsa-miR-6731-5p hsa-miR-6878-5p hsa-miR-8067
hsa-miR-8085 hsa-miR-9-5p

microRNA set: Deregulated CDK5 triggers multiple neurodegenerative pathways in Alzheimer's disease models
